Organism: Homo sapiens
Source: miEAA, GO Annotations indirect mature

microRNAs (14):
hsa-miR-3183, hsa-miR-7110-3p, hsa-miR-6817-3p, hsa-miR-6769b-3p, hsa-miR-4446-5p, hsa-miR-7-5p, hsa-miR-6892-3p, hsa-miR-3679-3p, hsa-miR-6887-3p, hsa-miR-6873-3p, hsa-miR-3119, hsa-miR-6795-3p, hsa-miR-6826-3p, hsa-miR-4723-3p

microRNA set: actin filament uncapping (GO:0051695)
